Organism: Schizosaccharomyces pombe
Source: PomBase single-locus phenotype annotations

Genes whose perturbation gives this phenotype (1):
- ilv3 (dihydroxy-acid dehydratase): ilv3delta (deletion, cell growth assay) PMID:35325114

Phenotype: growth auxotrophic for valine
Auxotrophy in which a cell is unable to synthesize valine, and therefore requires leucine in the medium for vegetative cell growth.
Identifier: FYPO:0007991
Synonyms: growth auxotrophic for valine during mitotic cell cycle; growth auxotrophic for valine during vegetative growth; valine auxotrophy
Parent terms: is a auxotrophy
